microtubule organizing center
Drosophila melanogaster, FlyBase phenotype annotations (phenotypic class, or the anatomical structure affected)

Genes whose perturbation gives this phenotype (9):
- polo (polo): polo<1> (spermatogenesis) PMID:9813088
- spn-D (spindle D): spn-D<2> PMID:17199040
- 14-3-3epsilon (14-3-3epsilon): 14-3-3ε<j2B10> PMID:12431373
- Pka-C1 (Protein kinase, cAMP-dependent, catalytic subunit 1): Pka-C1<H2> (germline clone) PMID:16291786
- sqd (squid): sqd<j4B4> (germ-line clone) PMID:16291786
- Wee1 (Wee1 kinase): Wee1<ES1> (embryonic cycle 13, maternal effect) PMID:16139207; Wee1<ES1> (embryonic cycle 12, maternal effect) PMID:16139207
- asp (abnormal spindle): asp<DD4> PMID:11870210; asp<1> PMID:11870210
- chb (chromosome bows): chb<6> PMID:12538517
- BicD (Bicaudal D): BicD<H1> PMID:11254350; BicD<H2> PMID:11254350
